# benzthiazide

Organism: Homo sapiens
Source: DSigDB
Evidence: text mining of abstracts

Genes named with it (21):
- ATN1 (atrophin 1): PMID 22952822, 22816769, 24214949, 24222487, 22017966, 21250657
- ATP1B1 (ATPase Na+/K+ transporting subunit beta 1): PMID 20023014, 22451651, 23109816, 22707703, 24127573, 19887527
- ATP8A2 (ATPase phospholipid transporting 8A2): PMID 23123909, 20935101, 23657683, 22526318, 21602349, 22621928
- AURKB (aurora kinase B): PMID 23535869, 23535869, 20716519, 20154680, 23132867
- BRIP1 (BRCA1 interacting DNA helicase 1): PMID 21212121, 20035008, 24354910, 24603858, 24126528, 23289537
- CEBPZ (CCAAT enhancer binding protein zeta): PMID 21511909, 22858528, 22195587, 21421345, 24148294, 20387039
- CFB (complement factor B): PMID 23029015, 23540331, 24932218, 24140290, 23439652
- GPX1 (glutathione peroxidase 1): PMID 23194602, 22759512, 23592518, 23243302, 24267595, 21037009
- HPD (4-hydroxyphenylpyruvate dioxygenase): PMID 22260319, 20195478, 20688829, 23671672, 22610443
- KCNJ14 (potassium inwardly rectifying channel subfamily J member 14): PMID 22180530, 24204316, 21859852, 23107454, 21393642
- NDUFA5 (NADH:ubiquinone oxidoreductase subunit A5): PMID 23123909, 22210771, 20562311, 21923763, 21998585, 23625849
- OPTN (optineurin): PMID 24837287, 23154969, 21749486, 24146625, 23819907
- PCBP1 (poly(rC) binding protein 1): PMID 23285117, 20154680, 20154680, 20584894, 20584894, 24072492
- PITX1 (paired like homeodomain 1): PMID 20070527, 20661434, 24603062, 21265778, 23028500, 24040259
- PRDX1 (peroxiredoxin 1): PMID 24465625, 21315197, 22194458, 21367864, 21385868
- PRDX2 (peroxiredoxin 2): PMID 21696468, 21966375, 20435726, 24324620, 22715926, 22418438
- PTBP2 (polypyrimidine tract binding protein 2): PMID 22431732, 21857109, 22546941, 24040259, 23676169, 20584894
- RBPJL (recombination signal binding protein for immunoglobulin kappa J region like): PMID 19940020, 21471455, 20231876, 21700227, 20392822, 24431489
- SLC43A2 (solute carrier family 43 member 2): PMID 21815948, 21696468, 24391513, 21539625, 23894552
- SLC7A1 (solute carrier family 7 member 1): PMID 21680891, 20233930, 23980626, 24465625, 21378183, 21948830
- TXN (thioredoxin): PMID 20100520, 24417481, 22275523, 22943411, 23243302, 20185507
